SLC20A1 (Homo sapiens): relations recorded in curated interaction databases

SLC20A1 interacts with ACVR2B (BioGRID) [PMID 33961781]; ADCY9 (IntAct/BioGRID) [PMID 28514442, 33961781]; ARF6 (BioGRID) [PMID 34079125]; ARL5B (IntAct/BioGRID) [PMID 28514442]; ARMC6 (BioGRID) [PMID 33961781]; B3GAT1 (BioGRID) [PMID 34079125]; BCL10 (IntAct/BioGRID) [PMID 21988832]; BMPR1A (IntAct/BioGRID) [PMID 28514442, 33961781]; CA9 (BioGRID) [PMID 28692057]; CD83 (BioGRID) [PMID 33961781]; CFTR (IntAct) [PMID 36012204]; CRYAA (BioGRID) [PMID 24453475]; CSNK1G2 (BioGRID) [PMID 33961781]; CTDSP1 (BioGRID) [PMID 33961781]; CUL7 (BioGRID) [PMID 24711643]; CX3CL1 (BioGRID) [PMID 33961781]; DNAJC5 (BioGRID) [PMID 33957083]; ELAVL1 (BioGRID) [PMID 19322201]; ELOVL5 (BioGRID) [PMID 34079125]; FFAR1 (BioGRID) [PMID 33961781]; FLVCR1 (IntAct/BioGRID) [PMID 28514442, 33961781]; GPR12 (BioGRID) [PMID 33961781]; HLA-B (BioGRID) [PMID 33961781]; HSPA1A (BioGRID) [PMID 32687490]; HSPA1B (BioGRID) [PMID 32687490].
SLC20A1 interacts with HSPA7 (BioGRID) [PMID 32687490]; ICAM2 (BioGRID) [PMID 33961781]; IZUMO1 (BioGRID) [PMID 33961781]; KCNC3 (BioGRID) [PMID 33961781]; KCNE3 (BioGRID) [PMID 33961781]; KLRB1 (BioGRID) [PMID 33961781]; KRAS (IntAct/BioGRID) [PMID 30194290, 34079125]; LAMP3 (BioGRID) [PMID 34079125]; LIN7A (IntAct/BioGRID) [PMID 24366813, 28514442, 33961781]; LIN7C (IntAct/BioGRID) [PMID 28514442, 33961781]; LRP10 (IntAct/BioGRID) [PMID 28514442, 33961781]; MAPK6 (IntAct/BioGRID) [PMID 21988832]; MFAP3 (IntAct/BioGRID) [PMID 28514442, 33961781]; MPP2 (IntAct/BioGRID) [PMID 28514442, 33961781]; MTX3 (IntAct/BioGRID) [PMID 28514442]; NDFIP1 (IntAct/BioGRID) [PMID 28514442, 33961781]; NOTCH3 (IntAct/BioGRID) [PMID 28514442, 33961781]; NRAS (IntAct/BioGRID) [PMID 30194290]; NXF1 (BioGRID) [PMID 22658674]; PALS2 (IntAct/BioGRID) [PMID 28514442, 33961781]; PCDHB7 (BioGRID) [PMID 33961781]; PRKN (BioGRID) [PMID 35256949]; RAC1 (BioGRID) [PMID 31871319]; RAC3 (BioGRID) [PMID 31871319]; RAMP3 (BioGRID) [PMID 33961781].
SLC20A1 interacts with RAPGEF1 (IntAct/BioGRID) [PMID 21988832]; RHOG (BioGRID) [PMID 31871319]; RHOU (BioGRID) [PMID 31871319]; RNF11 (BioGRID) [PMID 33961781]; RNF149 (IntAct/BioGRID) [PMID 28514442, 33961781]; SLC1A1 (BioGRID) [PMID 33961781]; SLC20A2 (IntAct/BioGRID) [PMID 28514442, 33961781]; SLC22A18 (BioGRID) [PMID 33961781]; SLC22A9 (BioGRID) [PMID 33961781]; SLC26A2 (BioGRID) [PMID 33961781]; SLC9A1 (IntAct/BioGRID) [PMID 28514442]; SPACA1 (BioGRID) [PMID 33961781]; SYNGR1 (BioGRID) [PMID 33961781]; SYP (BioGRID) [PMID 33961781]; SYT11 (BioGRID) [PMID 33961781]; TGFBR2 (BioGRID) [PMID 33961781]; TIGIT (BioGRID) [PMID 33961781]; TMEM150A (BioGRID) [PMID 33961781]; TMEM17 (IntAct/BioGRID) [PMID 26638075]; TMEM171 (BioGRID) [PMID 33961781]; TMEM9 (BioGRID) [PMID 33961781]; TNFRSF10B (IntAct/BioGRID) [PMID 28514442, 33961781]; TNFRSF10C (BioGRID) [PMID 33961781]; TRIM25 (BioGRID) [PMID 29117863]; TSPAN15 (BioGRID) [PMID 33961781].
SLC20A1 interacts with TSPAN5 (BioGRID) [PMID 33961781]; UGCG (IntAct/BioGRID) [PMID 28514442, 33961781]; UPK2 (BioGRID) [PMID 33961781]; VIPR1 (BioGRID) [PMID 33961781]; VSIG4 (BioGRID) [PMID 33961781]; ZFPL1 (BioGRID) [PMID 34079125].